nuclear envelope
Mus musculus, Gene Ontology annotations

The double lipid bilayer that encloses the nucleus, separating its contents from the cytoplasm. It consists of an inner and outer nuclear membrane, with an intermembrane space (20-40 nm wide, also called the perinuclear space) between them. The envelope is supported by the nuclear lamina and contains nuclear pore complexes, which regulate molecular transport.

Identifier: GO:0005635
Parent terms: is a organelle envelope; part of nucleus; part of endomembrane system
Child terms with annotated genes: nuclear envelope lumen (14); nuclear pore (82); nuclear lamina (17); nuclear membrane (348); microtubule organizing center attachment site (12); nuclear membrane protein complex (12)
Aspect: cellular component
Further genes annotated only to more specific terms: 309
Evidence codes: EXP inferred from experiment; IBA biological aspect of ancestor; IDA direct assay; IEA electronic annotation; IMP mutant phenotype; IPI physical interaction; ISA sequence alignment; ISO sequence orthology; ISS sequence or structural similarity; NAS non-traceable author statement; TAS traceable author statement

Genes annotated directly (90):
- Plpp7 (phospholipid phosphatase 7 (inactive)): is active in, IBA | located in, IDA PMID:19704009; IEA
- Irag2 (inositol 1,4,5-triphosphate receptor associated 2): located in, IDA PMID:29878215; IEA
- Nxf2 (nuclear RNA export factor 2): located in, IDA PMID:16027110; ISO
- Gmcl1 (germ cell-less, spermatogenesis associated 1): located in, IDA PMID:10727854
- Cdk2 (cyclin dependent kinase 2): located in, IDA (part of spermatocyte; existence starts and ends during meiotic prophase I) PMID:28031483
- Alox5ap (arachidonate 5-lipoxygenase activating protein): is active in, IBA | located in, ISS; ISO
- Nup93 (nucleoporin 93): located in, EXP PMID:26878725; ISS; IEA; ISO
- Itpr1 (inositol 1,4,5-trisphosphate receptor 1): located in, IDA PMID:16014380; ISO
- Osbpl6 (oxysterol binding protein-like 6): located in, EXP PMID:14593528; IEA
- Clip1 (CAP-GLY domain containing linker protein 1): located in, IDA PMID:26506308
- Pafah1b1 (platelet-activating factor acetylhydrolase, isoform 1b, subunit 1): located in, IEA; ISO; ISS PMID:18809722
- Nup42 (nucleoporin 42): colocalizes with, IBA | located in, ISO
- Mad1l1 (MAD1 mitotic arrest deficient 1-like 1): colocalizes with, ISS; IEA; ISO | is active in, IBA | located in, ISS; IEA; ISO
- Insr (insulin receptor): colocalizes with, IEA; ISO
- Dst (dystonin): located in, IDA PMID:18638474; IEA
- Faf1 (Fas-associated factor 1): located in, IDA (part of oocyte) PMID:11731229; IDA (part of egg cell) PMID:11731229; IDA (part of blastoderm cell) PMID:11731229
- Npc1 (NPC intracellular cholesterol transporter 1): located in, IDA (part of neuron; part of cerebral cortex) PMID:20457914; ISS; IEA; ISO
- Trpc7 (transient receptor potential cation channel, subfamily C, member 7): located in, ISS; IEA
- Mns1 (meiosis-specific nuclear structural protein 1): located in, IDA PMID:8032679
- Mtor (mechanistic target of rapamycin kinase): located in, ISO | part of, IEA
- Trpc2 (transient receptor potential cation channel, subfamily C, member 2): located in, IDA PMID:10998353
- Rbm15b (RNA binding motif protein 15B): located in, IDA PMID:19586903; ISS; IEA; ISO
- Ran (RAN, member RAS oncogene family): located in, IDA PMID:25946333; IEA; ISO
- Sun2 (Sad1 and UNC84 domain containing 2): colocalizes with, ISO | is active in, IBA | located in, EXP PMID:17132086; IDA (part of spermatocyte; part of testis) PMID:17452644; EXP PMID:19843581; EXP PMID:19874786; 4 more
- Nav3 (neuron navigator 3): located in, IDA PMID:12062803
- Clgn (calmegin): located in, IDA (part of spermatid; part of testis) PMID:10495883; IEA
- Lmnb2 (lamin B2): located in, IDA (part of neuron) PMID:16364897; IDA (part of neuron; part of cerebral cortex) PMID:20457914; IEA
- Bin1 (bridging integrator 1): located in, IDA PMID:26506308
- Slc2a9 (solute carrier family 2 (facilitated glucose transporter), member 9): located in, IDA (part of trophectoderm) PMID:14657010
- Pla2g4c (phospholipase A2, group IVC (cytosolic, calcium-independent)): is active in, IBA | located in, IDA PMID:15950603; IEA
- Ranbp2 (RAN binding protein 2): located in, TAS; ISS; IEA; ISO | part of, IEA
- Smpd4 (sphingomyelin phosphodiesterase 4): located in, IDA PMID:31142202; IEA; ISO
- Sun1 (Sad1 and UNC84 domain containing 1): colocalizes with, ISO | is active in, IBA | located in, IDA PMID:16079285; IDA PMID:16380439; IDA (part of spermatocyte) PMID:24062341; IDA PMID:30718482; 3 more
- Lmna (lamin A): colocalizes with, ISO | located in, IDA PMID:18606848; IDA (part of neuron; part of cerebral cortex) PMID:20457914; IDA PMID:23686339; TAS; 3 more
- Atr (ataxia telangiectasia and Rad3 related): is active in, ISS; ISO | located in, ISS; IEA
- Nucb2 (nucleobindin 2): located in, EXP PMID:10915798; IEA
- Mlip (muscular LMNA-interacting protein): located in, IDA PMID:21498514; IEA
- Majin (membrane anchored junction protein): located in, IDA (part of spermatocyte; existence starts and ends during pachytene) PMID:28031483
- Nemp1 (nuclear envelope integral membrane protein 1): is active in, IBA | located in, IDA PMID:25946333; IDA PMID:36215313; IEA
- Lbr (lamin B receptor): is active in, IDA PMID:20457914 | located in, IDA (part of neuron; part of cerebral cortex) PMID:20457914; ISO; IEA
- Tor1b (torsin family 1, member B): is active in, IBA | located in, IDA (part of fibroblast) PMID:20457914; IEA; ISO
- Lmnb1 (lamin B1): colocalizes with, IEA; ISO | located in, IDA (part of neuron) PMID:16364897; IDA PMID:19028838; IDA (part of neuron; part of cerebral cortex) PMID:20457914; TAS; 1 more | part of, IDA PMID:23166514
- Zmpste24 (zinc metallopeptidase, STE24): located in, IDA PMID:15980864; IEA
- Gpx4 (glutathione peroxidase 4): located in, IDA PMID:12566075
- Sun3 (Sad1 and UNC84 domain containing 3): is active in, IBA | located in, EXP PMID:20711465; IEA
- Uaca (uveal autoantigen with coiled-coil domains and ankyrin repeats): located in, IDA PMID:12761289; IDA PMID:14961764
- Nup210 (nucleoporin 210): located in, IDA PMID:14697343; IEA; ISO
- Spag4 (sperm associated antigen 4): is active in, IBA | located in, EXP PMID:26621829; IEA
- Dnase1 (deoxyribonuclease I): located in, ISS; IEA
- Fancl (Fanconi anemia, complementation group L): located in, IPI with Ggn PMID:12574169
- Gle1 (GLE1 RNA export mediator): located in, ISO | part of, IEA
- Nup155 (nucleoporin 155): located in, IDA PMID:8458861; ISO; IEA; ISO (part of liver) PMID:8458861
- Emd (emerin): colocalizes with, ISO | located in, IDA PMID:19933576; IEA; ISO
- 2210016L21Rik (RIKEN cDNA 2210016L21 gene): located in, ISS; IEA
- Rac2 (Rac family small GTPase 2): located in, IDA PMID:12176888
- Des (desmin): located in, IDA PMID:35959657; IEA
- Slc67a1 (solute carrier family 67 member 1): is active in, IBA | located in, ISO
- Plaat3 (phospholipase A and acyltransferase 3): located in, IDA PMID:33854238; IEA
- Lmntd1 (lamin tail domain containing 1): is active in, IBA | located in, IDA PMID:15688036
- E2f5 (E2F transcription factor 5): located in, TAS PMID:11591818
- Tor1a (torsin family 1, member A (torsin A)): is active in, IBA | located in, IDA (part of neuron; part of cerebral cortex) PMID:20457914
- Ndel1 (nudE neurodevelopment protein 1 like 1): located in, ISS PMID:18809722
- Rtn4 (reticulon 4): located in, IEA; ISO; ISS PMID:11126360
- Rtcb (RNA 2',3'-cyclic phosphate and 5'-OH ligase): located in, IDA PMID:25087875
- Cbx3 (chromobox 3): located in, IDA PMID:11101528
- Otulinl (OTU deubiquitinase with linear linkage specificity like): colocalizes with, ISS; IEA; ISO | located in, ISS; IEA
- Tfdp2 (transcription factor Dp 2): located in, TAS PMID:11591818
- Kcnh2 (potassium voltage-gated channel, subfamily H (eag-related), member 2): located in, IDA (part of 1-cell stage embryo) PMID:14668215; IDA (part of 2-cell stage embryo) PMID:14668215
- Anxa7 (annexin A7): located in, IDA (part of astrocyte) PMID:14644162
- Rangap1 (RAN GTPase activating protein 1): located in, EXP PMID:16469311; EXP PMID:18305100; EXP PMID:26506250; EXP PMID:9442102; 3 more
- Tmem120a (transmembrane protein 120A): located in, EXP PMID:20091084; IEA
- Spdya (speedy/RINGO cell cycle regulator family, member A): located in, IDA PMID:28031483
- Fxr1 (FMR1 autosomal homolog 1): is active in, ISS; IEA; ISO | located in, ISS; IEA
- Tpr (translocated promoter region, nuclear basket protein): located in, IDA PMID:12424524; IDA PMID:12513910; IEA; ISO
- Shisa5 (shisa family member 5): located in, IDA PMID:12135983
- Vcf2 (VCP nuclear cofactor family member 2): is active in, IBA | located in, ISO
- Tor1aip1 (torsin A interacting protein 1): located in, IDA PMID:15767459; IDA (part of neuron; part of cerebral cortex) PMID:20457914; ISO; IEA
- Vrk2 (vaccinia related kinase 2): located in, IDA PMID:31142202; IEA
- Prkcz (protein kinase C, zeta): located in, IDA (part of 4-8 cell stage embryo) PMID:10882525
- Zftraf1 (zinc finger TRAF type containing 1): located in, IDA PMID:10745073
- Ggn (gametogenetin): located in, NAS PMID:12574169
- Lemd2 (LEM domain containing 2): colocalizes with, IEA; ISO | is active in, IBA | located in, EXP PMID:36377660; IEA
- Wdfy3 (WD repeat and FYVE domain containing 3): located in, ISO; ISO PMID:15292400
- Sigmar1 (sigma non-opioid intracellular receptor 1): located in, EXP PMID:12730355; IEA; ISO
- Syne1 (spectrin repeat containing, nuclear envelope 1): located in, IDA PMID:10878022; IDA PMID:22518138; TAS; IEA; 2 more
- Syne2 (spectrin repeat containing, nuclear envelope 2): located in, IDA (part of myoblast) PMID:15671068; IDA (part of neuron; part of cerebral cortex) PMID:20457914; IDA PMID:26506308; TAS; 3 more
- Terb2 (telomere repeat binding bouquet formation protein 2): located in, IDA PMID:30718482; IEA
- Tmpo (thymopoietin): located in, IDA PMID:11591818; IDA PMID:18809722; IEA; ISO
- Terb1 (telomere repeat binding bouquet formation protein 1): located in, IDA (part of spermatocyte; existence starts and ends during pachytene) PMID:28031483; IDA PMID:30718482; IEA
- Lemd3 (LEM domain containing 3): is active in, IBA | located in, IDA PMID:10671519; IEA

Genes annotated directly: located in, ISO (32):
Ptgs1 Rgs7 Ache Ngfr Nup50 Itpr3 Parp1 Pom121 Dync1h1 Rrm1 Sis Lmo7 Atp1b4 Nup205 P2rx7 Ifi27 Tmem201 Cav2 Ifi27l2a Elavl4 Tnks2 Srsf1 Apoe Nup160 Ddx19b
Pik3c2g Dhrs2 Myzap Rrm2 Sts Ube2i Ifi27l2b

Genes annotated directly: located in, ISS; ISO (4):
Bnip2 Nup98 Pola1 Tyro3

Genes annotated directly: located in, IEA; ISO (26):
- 1700009N14Rik (RIKEN cDNA 1700009N14 gene)
- Ahctf1 (AT hook containing transcription factor 1)
- Anxa11 (annexin A11)
- Bax (BCL2-associated X protein)
- Calr3 (calreticulin 3)
- Cenpf (centromere protein F)
- Golt1a (golgi transport 1A)
- Mapk3 (mitogen-activated protein kinase 3)
- Ndc1 (NDC1 transmembrane nucleoporin)
- Nup107 (nucleoporin 107)
- Nup133 (nucleoporin 133)
- Nup153 (nucleoporin 153)
- Nup188 (nucleoporin 188)
- Nup35 (nucleoporin 35)
- Nup37 (nucleoporin 37)
- Nup43 (nucleoporin 43)
- Nup85 (nucleoporin 85)
- Nup88 (nucleoporin 88)
- Polr2m (polymerase (RNA) II (DNA directed) polypeptide M)
- Rab40b (Rab40B, member RAS oncogene family)
- Rae1 (ribonucleic acid export 1)
- Rasl2-9 (RAS-like, family 2, locus 9)
- S100a6 (S100 calcium binding protein A6 (calcyclin))
- Sec13 (SEC13 homolog, nuclear pore and COPII coat complex component)
- Seh1l (SEH1-like (S. cerevisiae)
- Sirt1 (sirtuin 1)

Genes annotated directly: located in, ISS; IEA; ISO (39):
- Tmem209 (transmembrane protein 209)
- Plpp6 (phospholipid phosphatase 6)
- Nrm (nurim (nuclear envelope membrane protein))
- Nell1 (NEL-like 1)
- Nup62 (nucleoporin 62)
- Kpnb1 (karyopherin subunit beta 1)
- Dctn1 (dynactin 1)
- Bicd2 (BICD cargo adaptor 2)
- Zc3hc1 (zinc finger, C3HC type 1)
- Pla2g4a (phospholipase A2, group IVA (cytosolic, calcium-dependent))
- Pgrmc2 (progesterone receptor membrane component 2)
- Kash5 (KASH domain containing 5)
- Cetn2 (centrin 2)
- Atraid (all-trans retinoic acid induced differentiation factor)
- Ubxn4 (UBX domain protein 4)
- Rbm15 (RNA binding motif protein 15)
- Itsn1 (intersectin 1 (SH3 domain protein 1A))
- Brox (BRO1 domain and CAAX motif containing)
- Aaas (achalasia, adrenocortical insufficiency, alacrimia)
- Ebp (EBP cholestenol delta-isomerase)
- Agpat5 (1-acylglycerol-3-phosphate O-acyltransferase 5)
- Chmp2a (charged multivesicular body protein 2A)
- Nsmf (NMDA receptor synaptonuclear signaling and neuronal migration factor)
- Cetn3 (centrin 3)
- Tmem170 (transmembrane protein 170)
- Nxf1 (nuclear RNA export factor 1)
- Banf1 (BAF nuclear assembly factor 1)
- Mcm3ap (minichromosome maintenance complex component 3 associated protein)
- Tmem33 (transmembrane protein 33)
- Ist1 (IST1 factor associated with ESCRT-III)
- Bnip1 (BCL2/adenovirus E1B interacting protein 1)
- Gper1 (G protein-coupled estrogen receptor 1)
- Rogdi (rogdi homolog)
- Syne3 (spectrin repeat containing, nuclear envelope family member 3)
- Ctdnep1 (CTD nuclear envelope phosphatase 1)
- Agpat3 (1-acylglycerol-3-phosphate O-acyltransferase 3)
- Mta1 (metastasis associated 1)
- Napepld (N-acyl phosphatidylethanolamine phospholipase D)
- Abcf1 (ATP-binding cassette, sub-family F member 1)

Genes annotated directly: is active in, IBA | located in, ISS; IEA; ISO (5):
Bnip3, Chmp4b, Chmp7, Ltc4s, Tnpo3

Genes annotated directly: located in, ISO; IEA (14):
Gabrb1, Parp11, Ryr2, Pcyt1a, Akap6, Kcnj11, Scgb1a1, Nup214, Nup54, Clic1, Akr7a5, Cybb, Calr, Nup58

Genes annotated directly: is active in, IBA (18):
Chmp4c Chmp5 Chmp6 Cse1l Ipo11 Ipo13 Ipo7 Ipo8 Ipo9 Mgst2 Mgst3 Nemp2 Parp6 Parp8 Sun5 Tor2a Tor3a Tor4a

Genes annotated directly: located in, IEA (12):
Chil3, Tor1aip2, Fam169a, Nup62cl, Rnf180, Oit3, Rnf43, Canx, Tnmd, Syne4, Ghdc, Lrrc59

Genes annotated directly: is active in, IBA | located in, IEA; ISO (4):
- Bnip3l (BCL2/adenovirus E1B interacting protein 3-like)
- Parp16 (poly (ADP-ribose) polymerase family, member 16)
- Mtmr6 (myotubularin related protein 6)
- Alox5 (arachidonate 5-lipoxygenase)
